Organism: Mus musculus
Source: miEAA, TransmiR Transcription factors precursor

microRNAs (65):
mmu-mir-7033 mmu-mir-330 mmu-mir-1930 mmu-mir-6927 mmu-mir-7057 mmu-mir-155 mmu-mir-8095 mmu-mir-151 mmu-mir-7081 mmu-mir-30c-1 mmu-mir-207 mmu-mir-103-2 mmu-mir-3084-1 mmu-mir-6905 mmu-mir-142b mmu-mir-6933 mmu-mir-688 mmu-mir-5615-1 mmu-mir-6904 mmu-mir-698 mmu-mir-1893 mmu-mir-5125 mmu-mir-7012 mmu-mir-30e mmu-mir-7005
mmu-mir-6973a mmu-mir-6541 mmu-mir-1948 mmu-mir-148a mmu-mir-1843a mmu-mir-12198 mmu-mir-22 mmu-mir-7066 mmu-mir-2137 mmu-mir-7040 mmu-mir-21a mmu-mir-6391 mmu-mir-3971 mmu-mir-7060 mmu-mir-499 mmu-mir-5624 mmu-mir-8119 mmu-mir-449b mmu-mir-133a-1 mmu-mir-7653 mmu-mir-101c mmu-mir-6962 mmu-mir-6387 mmu-mir-7656 mmu-mir-7237
mmu-mir-7011 mmu-mir-7036b mmu-mir-6236 mmu-mir-1951 mmu-mir-1931 mmu-mir-1b mmu-mir-3473e mmu-mir-449c mmu-mir-7084 mmu-let-7i mmu-mir-449a mmu-mir-6361 mmu-mir-1942 mmu-mir-7115 mmu-mir-700

microRNA set: Maf
